# regulation of prostatic bud formation

Organism: Mus musculus
Source: miEAA, miRPathDB GO Biological process mature

microRNAs (2):
mmu-miR-503-5p mmu-miR-664-3p
